Gene set: skull defect
Species: Homo sapiens
Database: Harmonizome dataset HPO Gene-Disease Associations
Description: A localized defect in the bone of the skull resulting from abnormal embryological development. The defect is covered by normal skin. In some cases, skull x-rays have shown underlying lytic bone lesions which have closed before the age of one year. (Human Phenotype Ontology, HP_0001362)
Link: http://compbio.charite.de/hpoweb/showterm?id=HP:0001362
Set type: phenotype
Association: gene-phenotype associations by mapping disease genes to disease phenotypes
Measurement: association by data aggregation

Genes (18):
HSPG2 GRIP1 EOGT COL18A1 LETM1 WNT7A LBR ARHGAP31 ALX4 UBR1 FRAS1 NOTCH1 DOCK6 NELFA RBPJ BMS1 NSD2 FREM2
